# GO0043928 exonucleolytic nuclear transcribed mrna catabolic process involved in deadenylation dependent decay

Organism: Homo sapiens
Source: miEAA, miRWalk GO mature

microRNAs (47):
hsa-miR-615-3p hsa-miR-320c hsa-miR-425-5p hsa-miR-361-5p hsa-miR-26b-5p hsa-miR-484 hsa-let-7b-5p hsa-miR-103a-3p hsa-miR-24-3p hsa-miR-324-5p hsa-miR-331-3p hsa-miR-92a-3p hsa-miR-505-3p hsa-miR-16-5p hsa-miR-192-5p hsa-miR-320a-3p hsa-miR-15b-5p hsa-miR-760 hsa-miR-193b-3p hsa-miR-30a-5p hsa-miR-30c-5p hsa-miR-215-5p hsa-miR-222-3p hsa-miR-124-3p hsa-miR-1-3p
hsa-miR-1226-3p hsa-miR-423-3p hsa-miR-769-5p hsa-miR-99b-5p hsa-miR-155-5p hsa-miR-10a-5p hsa-miR-22-3p hsa-miR-130b-3p hsa-miR-744-5p hsa-miR-30a-3p hsa-miR-7-5p hsa-miR-31-5p hsa-miR-335-5p hsa-miR-34a-5p hsa-miR-130a-3p hsa-miR-877-3p hsa-miR-21-5p hsa-miR-196a-5p hsa-miR-128-3p hsa-miR-148b-3p hsa-miR-342-3p hsa-miR-19b-3p
